Organism: Homo sapiens
Source: Rat Genome Database disease ontology annotations
Evidence codes: EXP inferred from experiment; IAGP association of genotype and phenotype

Genes annotated directly (1):
- PSAT1 (phosphoserine aminotransferase 1): EXP from CTD; IAGP from ClinVar; IAGP from OMIM; 3 more

Disease: PSAT deficiency
A serine deficiency that has material basis in deficiency of phosphoserine aminotransferase and is characterized by low concentartions of serine and flycine in plasma and cerebrospinal fluid.
Identifier: DOID:0050723
Synonyms: phosphoserine aminotransferase deficiency; PSATD
Parent terms: is a serine deficiency; is a microcephaly; is a visual epilepsy; is a Psychomotor Disorders
